MSpappa
Caenorhabditis elegans, WormBase anatomy annotations

embryonic cell

Identifier: WBbt:0006150
Parent terms: is a embryonic cell

Genes expressed here (4):
- elt-6 (Transcription factor elt-6): WBPaper00040986; WBPaper00004833
- egl-18 (Putative transcription factor egl-18): WBPaper00004833
- hlh-2 (Helix-loop-helix protein hlh-2): WBPaper00002826
- pha-4 (Defective pharyngeal development protein 4): WBPaper00031983

Genes expressed here: WBPaper00040986 (22):
- C25D7.10 (TPT domain-containing protein)
- cdc-5L (Cell division cycle 5-like protein)
- ceh-21 (Homeobox protein ceh-21)
- ceh-36 (Homeobox protein ceh-36)
- ceh-41 (Homeobox domain-containing protein)
- dhhc-10 (Palmitoyltransferase)
- die-1 (C2H2-type domain-containing protein)
- eef-1A.1 (Elongation factor 1-alpha)
- egl-27 (Egg-laying defective protein 27;GATA-type domain-containing protein)
- fkh-4 (Forkhead box protein fkh-4)
- glp-1 (glp-1/Notch intracellular domain)
- hnd-1 (Hand transcription factor 1)
- lin-26 (Transcription factor lin-26)
- madf-10 (MADF domain-containing protein)
- mep-1 (MOG interacting and ectopic P-granules protein 1)
- myrf-2 (Myelin regulatory factor homolog 2, N-terminal)
- nhr-49 (NR LBD domain-containing protein;Nuclear hormone receptor family member nhr-49)
- nhr-67 (Nuclear hormone receptor family member nhr-67)
- rad-54.L2 (Helicase ARIP4;Helicase ATP-binding domain-containing protein)
- sdz-28 (BTB domain-containing protein)
- unc-130 (Forkhead box protein unc-130)
- zip-8 (bZIP transcription factor 8)
